Organism: Drosophila melanogaster
Source: FlyBase phenotype annotations (phenotypic class, or the anatomical structure affected)

Genes whose perturbation gives this phenotype (1):
- gcm (glial cells missing): gcm<34> PMID:23276603

Phenotype: embryonic/larval peritracheal cell
Cell located at the branch points of the embryonic or larval trachea. It is part of a bilaterally-symmetrical, segmentally-repeated cluster of three cells that are connected by cytoplasmic processes (Laneve et al., 2013). These clusters are found in six abdominal segments, one to three thoracic segments and the head region (Laneve et al., 2013). One cell per cluster is a non-neuronal peptidergic cell (PM cell), which shows a complex morphology and extends several cytoplasmic processes. The PM cell is located on the main dorsal trunk trachea and the non-peptidergic cells (PMa cells) are located on the transverse tracheal connective (O'Brien and Taghert, 1998; Laneve et al., 2013).
Identifier: FBbt:00006017
Synonyms: embryonic/larval PT cell; larval peritracheal cell
Parent terms: is a peritracheal cell; part of larval tracheal system
